Organism: Homo sapiens
Source: Harmonizome dataset HMDB Metabolites of Enzymes
Set type: metabolite
Association: protein-metabolite associations by manual literature curation
Measurement: association by literature curation

Genes (34):
PNLIP DGAT2 APOC3 MOGAT1 SLC27A1 APOA4 APOA5 PNLIPRP1 CPT1A LPL CEL CD36 PNPLA3 APOA1 DGAT1 LIPF MGLL LIPG PNPLA4 MOGAT3 LIPE PNLIPRP2 CES1 CPT2 APOB
LIPA APOE CPT1B LIPC MTTP P4HB MOGAT2 PLB1 CETP

Set: TG(20:2n6/20:3n6/20:5(5Z,8Z,11Z,14Z,17Z))
Link: http://www.hmdb.ca/metabolites/HMDB53507
